PMC3121749__F8
Homo sapiens, Harmonizome dataset PFOCR Pathway Figure Associations 2024

Graded Nodal/Activin Signaling Titrates Conversion of Quantitative Phospho-Smad2 Levels into Qualitative Embryonic Stem Cell Fate Decisions (Pathway Figure Optical Character Recognition, )

Study: PMC3121749
Link: https://pfocr.wikipathways.org/figures/PMC3121749__F8.html
Set type: pathway
Association: protein-pathway associations extracted from figures in published literature
Measurement: association by literature curation

Genes (13):
- CER1 (cerberus 1, DAN family BMP antagonist)
- CRIPTO (cripto, EGF-CFC family member)
- FOS (Fos proto-oncogene, AP-1 transcription factor subunit)
- JUN (Jun proto-oncogene, AP-1 transcription factor subunit)
- LEFTY1 (left-right determination factor 1)
- LEFTY2 (left-right determination factor 2)
- NODAL (nodal growth differentiation factor)
- SKI (SKI proto-oncogene)
- SMAD2 (SMAD family member 2)
- SMAD3 (SMAD family member 3)
- SMAD4 (SMAD family member 4)
- SMAD6 (SMAD family member 6)
- SMAD7 (SMAD family member 7)
